# GOBP_PROTEIN_LOCALIZATION_TO_NUCLEUS

Organism: Mus musculus
Source: MSigDB 2026.2.Mm, GO biological process

protein localization to nucleus

Members (373):
Morc3 Cdkn1a Chp1 Dcp1b Trim29 Nup54 Dnajb6 Insig2 Ddx56 Zic1 Akap5 Tnpo1 Srsf1 Flna Tnpo2 Six1 Nup98 Ywhab Kpna4 Sesn2 Irs1 Cwh43 Tmem201 Sirt1 Nup62
Atp13a2 Cldn18 Rap1gds1 Prickle1 Xpo1 Rasl2-9 Abca7 Dyrk1a Six2 Noc4l Agtr2 Dclk1 Trp53 Ran Irgm2 Nop14 Tnpo3 Ctdnep1 Calr Lmna Tert Ing1 Gli3 Gsk3b Lzts2
Yap1 Lmnb2 Nup107 Polr1a Pik3r2 Six3 Fermt1 Nup85 Prkcq Osbpl8 Gusb Gpn1 Six4 Nup62cl Cdkn2a Fam170a Drd1 Parp9 Nvl Rpain Ilrun Mepce Tyk2 Jak2 Nmd3
Rassf5 Ipo8 Tbk1 Prkaa1 Agt Apod Hspa8 Rbm22 Fermt2 Topors Notch1 Grm5 Phb2 Zbtb16 Park7 Chp2 Trim40 Tardbp Ppp3r1 Crebbp Mamdc4 Traf3ip2 Dmap1 Ipo5 Tor1aip2
Cabp1 Akap1 Nup88 Ngfr Kpna2 Mmp12 Mdm2 Glis2 Bcl3 Ddx5 Cdkl5 Ipo9 Shh Pin1 Appl2 Stk3 Tnfrsf1a Maged1 Rragc Fyn Mdfic Glul Wrap53 Appl1 Card10
Ubr5 Fam53b Adar Nol8 Tgfb1 Sin3a Hyal2 Txnip Otud7b Nup93 Rrs1 Nfkbia Tgs1 Ep300 Lrrk2 Plk1 F2 Cnep1r1 E2f3 Pola2 Cdk5rap3 Dtx3l Hsp90ab1 Wwtr1 Pom121
Bard1 Tcf7l2 Mapk1 Lats2 Sprn Hdac3 Ipo13 Utp25 Nup133 Mapk14 Bbs4 Gckr Nup35 Flcn Trim8 Tmem147 Tek 1700009N14Rik Kpna7 Pck1 Ywhae Sirt6 Ppp3cb Ptgs2 Kcnq2
Pgr Rpf2 Fnip1 Nfatc3 Skp1 Zbtb7a Nf1 Kpnb1 Ipo11 Spg11 Heatr3 Abra Msx1 Tor1b Src Dclk3 Hm629797 Igtp Ahr Ciz1 Htt Fam76b Nutf2 Cd36 Zc3h12a
Uaca Ctnna1 Hnrnpm Ect2 Bag3 Tmem98 Syne1 Pml Sumo3 Ei24 Ipo7 Rpl11 Ufm1 Mavs Nf2 Edn1 Cd2ap Tor1aip1 Nup160 Atf2 Pom121l2 Col1a1 Il6 Pkig Rrp7a
Taf8 Sec13 Nup188 Ifnar2 Hhex Lep Taf3 Nos3 Cdk5 Parp1 Rab23 Sox9 Lamtor5 Ywhaz Xbp1 Med1 Lats1 Rangap1 Hdgf Ptpn5 Nup155 Kpna3 Cops9 Stk4 Hnrnpu
Pinx1 Nop53 Tbrg1 Akt1 Tsc2 Ifng Cacnb4 Cdk1 Lmnb1 Sun2 Npm1 Tfrc App Ppp3ca Ogt Elavl1 Wrn Pttg1ip Sp100 Mcrs1 Hcls1 Pttg1ip2 Fgf9 Gper1 Mtor
Ptpn22 Ranbp2 Akirin2 Nolc1 Prkd1 Cfl1 Insig1 Sigmar1 Tpr Hsp90aa1 Pin1rt1 Ifnb1 Nup214 Tgfb2 Gpn3 Plrg1 Stk11 Grk2 Txn1 Pik3r1 Supt7l Csprs Fam53a Hnf4a Eif4enif1
Mfhas1 Efcab7 Tesk1 Arl2bp Pkia Jup Utp14b Cav2 Cdh1 Mark3 Brca1 Bmp4 Sun1 Kpna6 Xpa Nr5a1 Fam53c Stat3 Mcoln1 Ints13 Snupn Syk Mbtps2 Gbp4 Kat7
Angpt1 Syne2 Agap3 Nup50 Arl2 Mbtps1 Dvl1 Zpr1 Tor1a Fbxo4 Epm2a Nup153 Eif2ak3 Ins2 Phip Limk2 Nr4a1 Ifnar1 Pygo1 Sumo1 Nuak2 Il33 Smo Brat1 Kcnq3
Sqstm1 Gm49336 Hikeshi Paf1 Dclk2 Irgm1 Pikfyve Prkcd Kpna1 Utp14a G2e3 Bmal1 Ipo4 Ormdl3 Heatr1 Trim28 Tmco6 Larp7 Ranbp6 Psen1 Jak1 Cry2 Ins1

Exact source: GO:0034504
